Organism: Danio rerio
Source: FishEnrichr library GO Biological Process 2018
Set type: genes annotated to a Gene Ontology biological process

Genes (9):
si:ch211-117c9 slc26a1 slc26a10 slc26a2 slc26a3.1 slc26a4 slc26a5 slc26a6.1 slc26a6l1

Set: dicarboxylic acid transport (GO:0006835)
